telomere maintenance via telomerase
Xenopus laevis, Gene Ontology annotations

The maintenance of proper telomeric length by the addition of telomeric repeats by telomerase.

Identifier: GO:0007004
Synonyms: telomerase-dependent telomere maintenance
Parent terms: is a RNA-templated DNA biosynthetic process; is a telomere maintenance via telomere lengthening
Aspect: biological process
Evidence codes: IEA electronic annotation

Genes annotated directly: acts upstream of or within, IEA (4):
hmbox1.L, hmbox1.S, acd.L, acd.S
